regulation of lymphocyte proliferation (GO:0050670)
Danio rerio, FishEnrichr library GO Biological Process GeneRIF Predicted zscore

Set type: genes predicted for the term from their co-expression with genes already linked to it

Genes (88):
klf2b, nfkb2, atg5, esr1, rps19, ccbe1, tfa, kcng4b, sod1, rbm24a, hint2, asah2, gata6, myo5b, slc16a7, fgf10b, tm4sf4, fadd, rln1, vps11, igfbp1a, mthfd1a, keap1a, ihha, bmp2a,
fhl1b, dio1, rpl22l1, park7, rpl36, fgf10a, tm4sf5, optn, apoa4b.1, agt, cldn15lb, rpl22, p2rx4a, gfi1aa, shox2, fabp6, pi4k2b, cdo1, esr2b, cnpy1, ifi30a, ush1c, mif, aqp8a.1, tnfrsf1a,
met, f10, slco1d1, gpx4a, aldh1l1, cd36, hamp, fabp2, otol1a, pcsk5a, slc17a8, nox1, igf2b, odad3, elovl2, hnf1ba, shbg, ponzr1, fabp1b.1, prex1, p4ha2, leg1.1, ezra, pgrmc1, cyp3a65,
s100s, gata5, wnt9b, ak2, inppl1a, casp9, gata2a, phox2bb, grna, slc34a2a, ghrb, tfr2, hsd17b4
